Set: abcb1
Species: Homo sapiens
Database: Harmonizome dataset GeneRIF Biological Term Annotations
Description: ATP-binding cassette, sub-family B (MDR/TAP), member 1. The membrane-associated protein encoded by this gene is a member of the superfamily of ATP-binding cassette (ABC) transporters. ABC proteins transport various molecules across extra- and intra-cellular membranes. ABC genes are divided into seven distinct subfamilies (ABC1, MDR/TAP, MRP, ALD, OABP, GCN20, White). This protein is a member of the MDR/TAP subfamily. Members of the MDR/TAP subfamily are involved in multidrug resistance. The protein encoded by this gene is an ATP-dependent drug efflux pump for xenobiotic compounds with broad substrate specificity. It is responsible for decreased drug accumulation in multidrug-resistant cells and often mediates the development of resistance to anticancer drugs. This protein also functions as a transporter in the blood-brain barrier. [provided by RefSeq, Jul 2008] (NCBI Entrez Gene Database, 5243)
Set type: biological term
Association: gene-biological term associations from literature-supported statements describing functions of genes
Measurement: association by literature curation

Genes (80):
- ABCB1 (ATP binding cassette subfamily B member 1)
- ABCB4 (ATP binding cassette subfamily B member 4)
- ABCC1 (ATP binding cassette subfamily C member 1 (ABCC1 blood group))
- ABCC2 (ATP binding cassette subfamily C member 2)
- ABCC3 (ATP binding cassette subfamily C member 3)
- ABCC5 (ATP binding cassette subfamily C member 5)
- ABCG2 (ATP binding cassette subfamily G member 2 (JR blood group))
- ADRA1D (adrenoceptor alpha 1D)
- APOA1 (apolipoprotein A1)
- ATM (ATM serine/threonine kinase)
- BMI1 (BMI1 proto-oncogene, polycomb ring finger)
- BRCA1 (BRCA1 DNA repair associated)
- CACNA2D2 (calcium voltage-gated channel auxiliary subunit alpha2delta 2)
- CD3E (CD3 epsilon subunit of T-cell receptor complex)
- CDH3 (cadherin 3)
- CDKN2A (cyclin dependent kinase inhibitor 2A)
- CETP (cholesteryl ester transfer protein)
- CREBBP (CREB binding lysine acetyltransferase)
- CTNNB1 (catenin beta 1)
- CTNNBIP1 (catenin beta interacting protein 1)
- CXCR4 (C-X-C motif chemokine receptor 4)
- CYP2B6 (cytochrome P450 family 2 subfamily B member 6)
- CYP2C19 (cytochrome P450 family 2 subfamily C member 19)
- CYP2C9 (cytochrome P450 family 2 subfamily C member 9)
- CYP2D6 (cytochrome P450 family 2 subfamily D member 6 (gene/pseudogene))
- CYP3A4 (cytochrome P450 family 3 subfamily A member 4)
- CYP3A5 (cytochrome P450 family 3 subfamily A member 5)
- CYP4F2 (cytochrome P450 family 4 subfamily F member 2)
- CYP7A1 (cytochrome P450 family 7 subfamily A member 1)
- DNAJC15 (DnaJ heat shock protein family (Hsp40) member C15)
- ESR1 (estrogen receptor 1)
- F5 (coagulation factor V)
- FBXW7 (F-box and WD repeat domain containing 7)
- FLT3 (fms related receptor tyrosine kinase 3)
- FOXC1 (forkhead box C1)
- GLI1 (GLI family zinc finger 1)
- GSTM1 (glutathione S-transferase mu 1)
- GSTP1 (glutathione S-transferase pi 1)
- GSTT1 (glutathione S-transferase theta 1)
- HLF (HLF transcription factor, PAR bZIP family member)
- HMGCR (3-hydroxy-3-methylglutaryl-CoA reductase)
- HOXB4 (homeobox B4)
- HTR2A (5-hydroxytryptamine receptor 2A)
- HTR2C (5-hydroxytryptamine receptor 2C)
- IGF2 (insulin like growth factor 2)
- IL10 (interleukin 10)
- ITGB3 (integrin subunit beta 3)
- JUN (Jun proto-oncogene, AP-1 transcription factor subunit)
- KCNH2 (potassium voltage-gated channel subfamily H member 2)
- MAPK1 (mitogen-activated protein kinase 1)
- MGMT (O-6-methylguanine-DNA methyltransferase)
- MIR223 (microRNA 223)
- MLH1 (mutL homolog 1)
- MTHFR (methylenetetrahydrofolate reductase)
- NR1I2 (nuclear receptor subfamily 1 group I member 2)
- OPRM1 (opioid receptor mu 1)
- PITX2 (paired like homeodomain 2)
- POMC (proopiomelanocortin)
- PON1 (paraoxonase 1)
- POU2F1 (POU class 2 homeobox 1)
- POU5F1 (POU class 5 homeobox 1)
- PPP2R2B (protein phosphatase 2 regulatory subunit Bbeta)
- PROM1 (prominin 1)
- PTEN (phosphatase and tensin homolog)
- RUNDC3B (RUN domain containing 3B)
- SCN1A (sodium voltage-gated channel alpha subunit 1)
- SLC22A16 (solute carrier family 22 member 16)
- SLCO1B1 (solute carrier organic anion transporter family member 1B1)
- SP3 (Sp3 transcription factor)
- TCF3 (transcription factor 3)
- TGFB1 (transforming growth factor beta 1)
- TP53 (tumor protein p53)
- TRPC5 (transient receptor potential cation channel subfamily C member 5)
- TUBB1 (tubulin beta 1 class VI)
- TUBB3 (tubulin beta 3 class III)
- UGT1A1 (UDP glucuronosyltransferase family 1 member A1)
- VDR (vitamin D receptor)
- VKORC1 (vitamin K epoxide reductase complex subunit 1)
- WNT1 (Wnt family member 1)
- XRCC1 (X-ray repair cross complementing 1)
